Organism: Homo sapiens
Source: Human Phenotype Ontology gene annotations
Further genes annotated only to more specific terms: 597

Genes with this phenotype in their diseases (3):
- ALG6 (ALG6 alpha-1,3-glucosyltransferase): ALG6-CDG (ORPHA:79320, very rare)
- ALMS1 (ALMS1 centrosome and basal body associated protein): Alström syndrome (ORPHA:64, frequent)
- HACE1 (HECT domain and ankyrin repeat containing E3 ubiquitin protein ligase 1): Spastic paraplegia-severe developmental delay-epilepsy syndrome (ORPHA:464282, occasional)

Phenotype: Puberty and gonadal disorders
Identifier: HP:0008373
Parent terms: is a Abnormality of the endocrine system
Child terms with annotated genes: Hypogonadism (368); Delayed puberty (219); Adrenogenital syndrome (4); Leydig cell insensitivity to gonadotropin (1); Absence of secondary sex characteristics (45); Primary gonadal insufficiency (17); Absence of pubertal development (32); Androgen insufficiency (5); Early onset of sexual maturation (188)
